# abolished histone H3-K9 trimethylation at centromere outer repeat during vegetative growth

Organism: Schizosaccharomyces pombe
Source: PomBase single-locus phenotype annotations

A cellular process phenotype observed in the vegetative growth phase of the life cycle in which trimethylation of lysine at position 9 of histone H3 in centromere outer repeat regions does not occur.

Genes whose perturbation gives this phenotype (3):
- clr4 (histone lysine H3-K9 methyltransferase (Suv39) Clr4): clr4-set (amino_acid_mutation, Not assayed or wild type, Chromatin immunoprecipitation experiment) PMID:30652128; clr4delta (deletion, Chromatin immunoprecipitation experiment) PMID:30652128; clr4-Y451N (amino_acid_mutation, Not assayed or wild type, Chromatin immunoprecipitation experiment) PMID:27648579
- hht3 (histone H3 h3.3): hht3-K9M (amino_acid_mutation, Not assayed or wild type, Chromatin immunoprecipitation experiment) PMID:27648579
- rpb2 (DNA-directed RNA polymerase II subunit Rpb2): rpb2-N44F(N44F) (amino_acid_mutation, Not assayed or wild type, Chromatin immunoprecipitation experiment) PMID:41316862; rpb2-m203 (amino_acid_mutation, Not assayed or wild type, Chromatin immunoprecipitation experiment) PMID:41316862

Identifier: FYPO:0005843
Synonyms: abolished histone H3 K9 trimethylation at centromere outer repeat during vegetative growth; abolished histone H3-K9 trimethylation at centromere otr during vegetative growth; abolished histone H3-K9 trimethylation at centromere outer repeat region during vegetative growth; abolished histone H3K9me3 at centromere outer repeat during vegetative growth; abolished histone lysine H3 K9 trimethylation at centromere outer repeat during vegetative growth; histone H3-K9 trimethylation abolished at centromere outer repeat during vegetative growth
Parent terms: is a abnormal histone H3-K9 trimethylation at centromere outer repeat during vegetative growth
